ammonium excretion
Drosophila melanogaster, Gene Ontology annotations

The elimination of ammonium ions from an excretory cell.

Identifier: GO:0140734
Parent terms: is a excretion
Aspect: biological process
Evidence codes: ISS sequence or structural similarity

Genes annotated directly (2):
- arg (arginase): involved in, ISS
- Uro (Urate oxidase): involved in, ISS
